gga-miR-454-3p
Gallus gallus, miRDB v6.0

Method: targets predicted by MirTarget, scored from 50 to 100; a score above 80 is most likely real

Predicted targets, score 80 to 90 (208):
AADACL4B, ABCA3, ABCC4, ACBD3, ADAM12, ADAMTS18, AFF1, AHR1A, AKAP1, AKIRIN2, ANKIB1, APCDD1, AR, ARFGAP1, ARHGAP1, ARHGEF26, ARID4B, ASXL2, ATP9B, ATRN, BDP1, BICDL1, BPTF, CACUL1, CBLB,
CCDC6, CHMP2A, CLCN3, CLCN6, CMPK1, CNOT7, CNTNAP4, CRAT, CREB5, DAAM1, DAB2, DAGLA, DAZAP1, DCP2, DGKE, DLC1, DLG5, DSEL, DYNC1LI2, EAF2, ELK3, EOGT, ERBIN, FAM174B, FAM53B,
FBXO28, FOXO1, FUT9, FXR1, FZD6, GAB3, GALNT12, GAS7, GHRH, GMFB, GNA12, GPD1L, GRIN2A, GTF2I, HBP1, HDAC11, HDAC7, HHIP, HHLA2, HID1, HIVEP2, HMBS, HOOK3, HOXA1, HS3ST4,
HS3ST5, HSPA12A, HTT, IGSF3, IQGAP2, JARID2, KIAA1217, KIF13A, KLF13, KLHL11, KLHL17, KMT5B, L3MBTL3, LDLRAP1, LMLN, LOC101752260, LOC428824, LOC769510, LPIN2, LRP12, LRRC57, MAP3K9, MARCHF2, MB21D2, MCTP1,
MIDEAS, MLPH, MSRB3, MTUS1, MYO9B, MYT1, NAA50, NAT8L, NAV2, NCKAP5, NECAP2, NEXMIF, NFASC, NOX4, NPC2, NPEPL1, NPTN, NRCAM, OSBPL10, OTUD4, PCGF6, PCNX1, PDPR, PEX5L, PHF12,
PHF14, PHF3, PLCH2, POLR3G, PPIF, PRDM16, PRKCDBP, PRR14L, PSMA3, PXK, RAB11FIP2, RAB14, RAB22A, RAB5A, RALBP1, RANBP3L, RASEF, RASGRF2, RASSF3, RBBP8, RELCH, RHBDL3, RNPEPL1, RPS6KA5, RTCA,
RTN1, RXFP1, SALL3, SBNO1, SCML4, SCNN1D, SELENOO, SEPTIN6, SERPINB6, SFT2D2, SH3BP5, SIK1, SIX5, SLC15A1, SLC15A4, SLC1A2, SLC30A10, SLC47A1, SMOC1, SNAP47, SNPH, SNX27, SPOPL, STC1, STIL,
STON2, SYT14, TAF5L, TANC2, TBXAS1, TENM1, TESK2, TFCP2L1, TGFBRAP1, TGOLN2, TLN2, TNPO1, TNRC6C, TRIM2, TUBB2A, UBXN2B, UHRF2, ULK1, USP28, USP47, VEGFRKDRL, VPS37B, WBP2NL, WDR47, WDR62,
XKR6, XYLT1, ZBTB20, ZBTB7C, ZFYVE26, ZMAT3, ZNF367, ZNF804B

Predicted targets, score 90 to 100 (189):
SLC6A6, UBR2, ATL1, VIPR1, SKIDA1, ZBTB18, BMPR2, ENTPD2L, CNOT6, CLOCK, SLC25A24, RASSF2, LONRF1, USP33, RNF38, DNAL1, RFX7, TBL1XR1, GPAM, APPL1, LONRF3, AGO1, SMOC2, PIK3R3, CLIC2,
CADM2, BTG1, RASGEF1C, ABRAXAS2, ITPR1, PRKAA2, NRK, NPY5R, C1orf53, ACSL1, LMTK2, HOXB1, SBF2, ZFP91, SMARCD2, PHAF1, LCLAT1, G3BP2, TBC1D8, DNAJB6, DDX6, THSD7A, MAML1, ZFYVE9, PDCD1LG2,
MCF2, CPA6, CEP55, PDP1, CCDC126, LRIG1, ADAMTS20, CSMD1, MFSD6, STAM, PAN3, ATP12A, UBE2D2, RFXAP, MDM4, SH3D19, SRPK2, DNM3, PPIL4, LDLRAD4, MEMO1, SYT11, SMURF2, CCNY, TMEM170B,
ABHD3, SLMAP, RNF216, GPR12, NOM1, CHST1, RRAGD, ATG16L2, FBXO48, NBEAL1, CPEB1, ST18, KBTBD8, LMF1, RAB33B, SLC44A1, UBXN2A, UBL3, RAB12, SNX2, USP6, CPEB3, LNPEP, GPR27, CLCN5,
ATVR1, NT5C1A, TGFBR1, DGKQ, ARHGAP12, CD2AP, DENND10, WDR20, CHIC1, PIK3CB, CEP170, LRP8, ZNF839, FOXRED2, EPC2, PTPRG, SH3GLB2, ZEB2, SCAPER, UBE2D1, MBNL1, INSIG1, UHRF1BP1L, PGM2L1, MYBL1,
SCUBE3, LOC421792, EGLN3, ULK2, ARAP2, SAR1B, HPRT1, MAT2B, EPS15, LRCH2, JADE2, TBX22, MET, DDHD2, KCNS2, IRF1, PPARG, RGL1, PODXL2, RUNX3, GPR137C, FRZB, RUFY2, SLAIN1, VGLL4,
TMEM168, AGO4, RNF26, COBLL1, UVRAG, PHF20, ITGA4, RPS6KA2, PM20D1, ANO5, DLL1, KATNBL1, SPOCK1, ZHX3, VPS37A, NABP1, CPAMD8, ACAA1, NOL4, GAREM1, KLF7, ATE1, MBNL3, WDFY3, TSHZ1,
TLCD3A, BMT2, SYBU, TTYH3, CDKL5, GRTP1, ERP44, SOCS5, MFAP3L, SOS2, STK17B, HCFC2, PCGF5, RBM25

Transcript models since retired from RefSeq, score 80 or more (192):
XM_015284848, XM_015293020, XM_015284132, XM_004936967, XM_015293036, XM_004949389, XM_015293022, XM_015287240, XM_015284136, XM_015284942, XM_015297052, XM_015281230, XM_015294493, XM_015275613, XM_015284133, XM_003641125, XM_420549, XM_015291427, XM_015296268, XM_015284135, XM_015285719, XM_015284847, XM_015283970, XM_015283971, XM_015297420,
XM_015283859, XM_015295955, XM_422601, XM_015293097, XM_015282931, XM_015283976, XM_015276666, XM_015284851, XM_015296438, XM_015293090, XM_015289166, XM_004949394, XM_015283967, XM_015289934, XM_015283977, XM_015296272, XM_015297054, XM_004941098, XM_015293025, XM_015293038, XM_015293057, XM_015290134, XM_015278533, XM_015282122, XM_015283974,
XM_015293023, XM_015276889, XM_015289564, XM_015293039, XM_015273064, XM_015288854, XM_015295220, XM_015278532, XM_015284975, XM_015278762, XM_015287771, XM_015282121, XM_004939091, XM_015293019, XM_015283973, XM_015289358, XM_015278255, XM_015286890, XM_015286383, XM_015289297, XM_015293034, XM_015278253, XM_015287152, XM_015298004, XM_015292626,
XM_015293037, XM_015296273, XM_015289467, XM_015293026, XM_004946741, XM_015283972, XM_015288398, XM_015294779, XM_015278755, XM_015280040, XM_015276780, XM_015284850, XM_015293033, XM_416334, XM_004945538, XM_015284134, XM_015296441, XM_015284853, XM_015292936, XM_015290131, XM_015283860, XM_015278664, XM_015278750, XM_015282608, XM_015290132,
XM_004936424, XM_015276909, XM_015294536, XM_015296442, XM_015285685, XM_004935478, XM_015284398, XM_015278248, XM_015276891, XM_015290127, XM_015292931, XM_015291426, XM_414420, XM_015276908, XM_015290373, XM_015293258, XM_015285272, XM_003642123, XM_015287341, XM_015282378, XM_015284974, XM_015285164, XM_015295215, XM_015285289, XM_015292024,
XM_004943633, XM_015275614, XM_004941591, XM_015293027, XM_015289608, XM_004937931, XM_004940455, XM_015278246, XM_015283857, XM_015281140, XM_015273066, XM_015302302, XM_015276888, XM_015278249, XM_015281142, XM_015286384, XM_015278247, XM_015285721, XM_015293028, XM_015287238, XM_015293035, XM_015285386, XM_015298628, XM_015284849, XM_015278701,
XM_015293030, XM_015281320, XM_015288839, XM_015282932, XM_015283465, XM_015275131, XM_015276892, XM_015282170, XM_015285288, XM_015293018, XM_015290133, XM_015293032, XM_015296440, XM_015283854, XM_015289935, XM_015276910, XM_015299096, XM_015278744, XM_015296276, XM_015283527, XM_015279485, XM_015278254, XM_015289356, XM_015294532, XM_015292933,
XM_015289948, XM_015283975, XM_004935338, XM_015278741, XM_015277475, XM_015276893, XM_015284606, XM_015295952, XM_015276890, XM_015291367, XM_015280480, XM_415120, XM_015282737, XM_015282118, XM_015288010, XM_015278245, XM_015297051
